Transcription factor: ZIC2 (Zic family zinc finger 2)
Species: Homo sapiens
Database: ChEA3 tissue library, osteoblast
Content: genes co-expressed with the factor in samples of this tissue

Co-expressed genes (300):
ZIC5, SHISA2, SLC7A2, BEGAIN, RP4-800M22.1, ZIC3, LRP4, ALX4, GDF10, CH507-42P11.1, GAP43, RP11-420K14.1, RP11-51L5.7, RPS7P9, CEP57L1P1, ST6GAL1, SSC4D, AL445183.1, ST6GALNAC5, NKX6-1, PCNPP4, ELFN1, MEX3B, VHLL, RP11-569G9.7,
BTF3L4P3, SLCO2A1, DPY19L2P5, RP11-726G23.2, NDUFB4P10, LPAR5, SYNJ2, MYO5B, GPC1, C3orf36, LRRC4C, SPINT2, SNRPGP1, FGL1, MSX2, XAGE2, RP11-778J16.2, HMGB1P30, CNN2P12, RP1-90J4.3, SIPA1L2, PFN1P9, SPSB4, SEMA3D, GEMIN8P4,
VDAC3P1, GLI1, KBTBD8, AC006116.14, SLC38A1, RP3-323B6.1, MTND2P30, RPL7AP28, NKAIN3, LTC4S, RPL31P33, LMX1B, GLYAT, ADSS2, CYYR1, SYT15, GADD45G, CCNJ, ITM2A, RP11-227H15.7, FCF1P2, RTL6, DKK2, CHRM1, MSX1,
AMTN, RGS5, IL33R, MN1, TMEM74, ZFPM2, NUDT10, C22orf23, GPHN, ZFAND6P1, DDX10, FHAD1, DHX36, SLC22A16, SLC1A4, TUBA3GP, ADAM12, RP4-738P11.4, ARHGAP42, API5, OGN, ADGRA3, PLS3, AC006987.5, CHRNA6,
RP13-228J13.6, CRYAA, OR4A49P, AC004066.2, RP1-62D2.4, PALM2AKAP2, GGTLC5P, INSYN1, RAB7B, RPL15P21, RPL7P18, SYNDIG1, AKAP1, RPS20P32, DESI2, CHCHD2P3, PPP1R8, RPS23P9, CNKSR2, AC104308.2, EDAR, AZIN1, DCAF12, HSD11B2, NPAS3,
ABC7-42404400C24.1, TRAV30, TNFSF9, AASDHPPT, CD101, AC011742.5, ZSCAN12P1, CTA-444M12.3, PKDCC, RP11-602M11.4, AC019206.1, AP1S3, RP1-13D10.2, ALCAM, YWHAG, PHACTR2, KBTBD11, DNAH10OS, LDHC, NCAM2, BLMH, AC004938.5, CTD-2525I3.8, AC079809.2, TAFA1,
TFCP2, ALKBH8, ZNF30, RRN3, BASP1, SOCS7, PALD1, ZIC1, TJP2, CNR1, SNX4, RP11-10G15.4, DNM1P32, SPMIP3, PLCL1, TPT1P1, RP11-603B24.1, TET3, PRDM6, WDR88, WDR82, PKP1, JADE3, SMIM17, PMCH,
PIK3C2B, ELAC1, RPS4XP12, RBP1, RP11-229P13.27, AMMECR1, MICALL1, PCDHGA9, FHOD1, NKAIN1, RP5-878I13.2, MISP, FGFRL1, VSTM4, SOX11, DUSP16, RP3-477M7.6, NKAPL, ZNF833P, RP11-553K23.2, SEPHS1P4, PAK2, BEND3, AC006449.1, AC006449.2,
PRDM2, ST6GALNAC2, CARMIL3, FGF21, ZKSCAN2, MYLK4, POGK, RWDD4, RIOX2, ZNF507, RC3H2, PDIK1L, RP11-77P16.1, MTNAP1, ADCY1, RPL7P27, BMPR1B, SELENOI, PPP2R1B, RPL23AP15, RP11-303G3.6, TMOD3, CH17-64J14.6, MBLAC2, MBP,
CENPVL3, NUDT11, DRGX, NACAD, WNT3, EIF1, RP11-466F5.9, EIF3J, CTC-471J1.10, PIGW, DDI2, RP11-894J14.5, AGTPBP1, RP11-414C16.1, WDFY1, OTUD7A, RP11-403P14.1, AP000797.2, ADAMTS3, TUBB2A, RP11-793K1.1, NKRF, RAB31, PCDHB6, EIF4G2,
RAB14, USP46, KIF1B, RP11-810O3.2, HNRNPA1P33, RPS23P10, MYLIP, RP11-49I11.3, ABCE1, OTUD4, MTMR6, IGFN1, IGLVIVOR22-2, CRNN, DDX21, ZFR, ZIC4, MMP16, RPS6P2, NAA25, MAPK1, YY2, ASPN, SLC18A2, ARL4D,
RP11-574M7.1, SUB1P1, MAP3K7CL, CDH12P2, KRT9, STX11, ZFP69, PABPC1P3, BNIP3P17, ZMAT4, RP11-165N19.2, ERG, RP11-729L2.2, ATXN1L, SPATA31F3, YWHABP2, AF224669.3, C1orf146, ZNF454, MYL12AP1, FOXJ2, SLC67A2, RPS12P18, NECTIN1, FSTL3
